Gene list: Pectus carinatum
Species: Homo sapiens
Database: Enrichr library Rare Diseases AutoRIF ARCHS4 Predictions
Set type: genes associated with a disease
Resource: https://amp.pharm.mssm.edu/geneshot/

Genes (200):
ABL1, ACTN1, ACTN4, ADAM9, ADGRA2, AFAP1, AFF4, AKT1, ANKRD52, AP3D1, APLP2, APP, ARHGAP35, ARHGEF11, ARHGEF17, ATN1, ATP2B4, ATRN, ATXN7L3, BCAR1, BCL9L, BLTP2, BMP1, CALR, CAPN2,
CAPNS1, CAVIN1, CD151, CDC42BPB, CDC50A, CENPB, CHPF, CHPF2, CIC, CKAP4, CLIC4, CLPTM1, CNOT12, COL12A1, COL16A1, COL18A1, COL4A2, COL5A1, COL5A2, COL6A1, COL6A2, COPG1, CRIM1, CRTAP, CTIF,
CTNNA1, CTNND1, DAG1, DDR2, DVL3, DYNC1H1, ECE1, EFEMP2, EHD2, EIF4G1, ERF, ERGIC1, EVC, EXOC7, EXT1, FAM168B, FKBP10, FKBP9, FLII, FLNA, FLNB, FN1, FSTL1, GALNT2, GANAB,
GAS6, GBF1, GNB1, GPC1, GPR107, GTF3C1, H6PD, HDLBP, HEG1, HTRA1, HTT, HUWE1, IGF2R, IGFBP4, INF2, INPPL1, INTS1, ISY1-RAB43, ITGB1, ITGB5, KDM5C, KIF1C, KIRREL1, LAMB1, LAMB2,
LAMC1, LAMP1, LASP1, LMNA, LOXL2, LRP1, LRP10, LRP5, LTBP2, MAN1B1, MAP4, MBTPS1, MEGF8, MGAT4B, MINK1, MMP14, MOGS, MPRIP, MRC2, MXRA8, MYH9, MYO1C, MYOF, NACC1, NACC2,
NCOR2, NDST1, NFE2L1, NIBAN2, NID1, NOMO1, NOMO2, NOP9, NOTCH2, NUCB1, OSMR, P4HB, PARVA, PCDHGB5, PDGFRB, PIEZO1, PKM, PLOD1, PLXNA1, PLXNB2, POFUT2, PRRC2A, PTK7, PTPN23, PTPRK,
PVR, PXDC1, PXDN, RAB11FIP5, RAD23B, RRBP1, SBF1, SCAF1, SCARF2, SDF4, SEC16A, SEC61A1, SELENON, SEPTIN9, SERPINH1, SH3BP4, SH3PXD2A, SH3PXD2B, SHC1, SLC12A4, SLC39A7, SLC4A2, SMG5, SNX33, SPTAN1,
SPTBN1, SUPT6H, SURF4, SYDE1, TAOK2, TBC1D9B, TEAD1, TFE3, TIMP2, TLN1, TM9SF4, TMEM184B, TMEM63B, TNS3, TPM4, TRAM2, TRIO, TTYH3, UBR4, UPF1, VASN, WDR1, ZC3H7B, ZDHHC5, ZSWIM8
